microRNA set: FAM210A
Species: Homo sapiens
Database: miEAA, NPInter mature

microRNAs (17):
- hsa-miR-103a-2-5p
- hsa-miR-136-3p
- hsa-miR-186-3p
- hsa-miR-188-3p
- hsa-miR-196b-3p
- hsa-miR-199a-5p
- hsa-miR-204-3p
- hsa-miR-211-3p
- hsa-miR-296-3p
- hsa-miR-324-3p
- hsa-miR-340-5p
- hsa-miR-34a-3p
- hsa-miR-34c-5p
- hsa-miR-449a
- hsa-miR-449b-3p
- hsa-miR-652-3p
- hsa-miR-9-5p
